Set: GOMF_CARBOXY_LYASE_ACTIVITY
Species: Homo sapiens
Database: MSigDB 2026.2.Hs, GO molecular function
Description: carboxy-lyase activity
Exact source: GO:0016831

Members (35):
- ACMSD (aminocarboxymuconate semialdehyde decarboxylase)
- ACOD1 (aconitate decarboxylase 1)
- AMD1 (adenosylmethionine decarboxylase 1)
- AZIN1 (antizyme inhibitor 1)
- AZIN2 (antizyme inhibitor 2)
- BCKDHA (branched chain keto acid dehydrogenase E1 subunit alpha)
- BKGD (beta-keto-L-gulonate decarboxylase)
- COQ4 (coenzyme Q4)
- CSAD (cysteine sulfinic acid decarboxylase)
- DDC (dopa decarboxylase)
- DDT (D-dopachrome tautomerase)
- ECHDC1 (ethylmalonyl-CoA decarboxylase 1)
- FAHD1 (FAH domain containing oxaloacetate decarboxylase 1)
- GAD1 (glutamate decarboxylase 1)
- GAD2 (glutamate decarboxylase 2)
- GADL1 (GAD like acidic amino acid decarboxylase 1)
- GGCX (gamma-glutamyl carboxylase)
- GOT1 (glutamic-oxaloacetic transaminase 1)
- HDC (histidine decarboxylase)
- ME1 (malic enzyme 1)
- ME2 (malic enzyme 2)
- ME3 (malic enzyme 3)
- MLYCD (malonyl-CoA decarboxylase)
- MVD (mevalonate diphosphate decarboxylase)
- ODC1 (ornithine decarboxylase 1)
- OGDH (oxoglutarate dehydrogenase)
- PAICS (phosphoribosylaminoimidazole carboxylase and phosphoribosylaminoimidazolesuccinocarboxamide synthase)
- PCK1 (phosphoenolpyruvate carboxykinase 1)
- PCK2 (phosphoenolpyruvate carboxykinase 2, mitochondrial)
- PISD (phosphatidylserine decarboxylase)
- PPCDC (phosphopantothenoylcysteine decarboxylase)
- UMPS (uridine monophosphate synthetase)
- URAD (ureidoimidazoline (2-oxo-4-hydroxy-4-carboxy-5-) decarboxylase)
- UROD (uroporphyrinogen decarboxylase)
- UXS1 (UDP-glucuronate decarboxylase 1)
